# MP_ABNORMAL_INTRACELLULAR_ORGANELLE_PHYSIOLOGY

Organism: Mus musculus
Source: MSigDB 2026.2.Mm, Mammalian Phenotype Ontology

any functional anomaly in the organized components of distincive morphology and function that occur within a cell

Members (569):
Pms2, Chchd4, Nipbl, Mrps22, Rel, Immp2l, Manba, Micu1, Gt(ROSA)26Sor, Apoe, Gins3, Vcp, Ucp3, Mterf2, Blm, Sdccag8, Redic1, Sdhd, Hint2, Pnpt1, Birc5, Rif1, Washc4, Selenov, Neil2,
AA467197, Ercc2, Thoc2, Helb, Cep135, Umod, Cep290, Ryr1, Uchl1, Adipoq, Sh3pxd2b, Baz1b, Bub1, Tppp2, Gfer, Gns, Prdx5, Pinx1, Ppif, Aifm1, Mre11a, Brca1, Nudt7, Ggn, Slc25a19,
Hspb2, Mcph1, Mcm2, Tyk2, Dync1li1, Rev3l, mt-Tk, Prkdc, Gnptab, Nwd1, Tmprss12, Otc, Tusc2, Atpaf1, Polb, Cav1, Bloc1s6, Fancb, Cdk5rap1, Meioc, Xpa, Fanci, Tmub1, Rtel1, Lbr,
Ip6k2, Aldh2, Pdx1, Mcmdc2, Mcm7, Hoxa11os, Gm38999, Cnpy2, Bcl2l13, Ucp1, mt-Co1, Mdc1, Tmem175, Hspd1, Bloc1s2, Mfn1, Snph, Fus, Nmnat1, Fancf, Zcwpw1, Angel2, Cox17, Rad18, Mad2l2,
Galns, Rag1, Ndufa13, Ucp2, Coq6, Ano5, Babam2, Mcm6, Fam120b, Col10a1, Pink1, Cltrn, Mss51, Usp1, Mir155, Nagpa, Setx, Bid, Orai1, Gfm1, Tmem135, Stip1, Parl, Pex1, Csde1,
Slc25a47, Lacc1, Rnf168, Morc2b, Terc, Mrs2, Dis3l, Usp28, Cisd1, Fancc, Caprin2, Mybl1, Prkn, Hprt1, Mmut, Mcm8, Tdg, Slx1b, Pex11b, Mgme1, Casp9, Gsn, Rec114, Eif3e, Irf1,
Eef1d, Tfb1m, Xrcc2, Mbd1, Uggt1, Idua, Hps1, Plp2, Cda, Mtfmt, Xrcc4, Chfr, Mtm1, Mfn2, Nos1, Spo11, Prxl2a, Atp7a, Rpl13a, Sod2, Pus1, Pole4, Rnf186, Sbds, Tgm2,
Was, Fmc1, Letm1, Lep, Zscan5b, Lclat1, Thbs1, Sgpp2, Lats2, Rpl26, Pla2g6, 2500002B13Rik, Oga, Ccdc51, Opa3, Sacs, Cel, Trip13, Vps35, Mus81, Prr19, Rab7, Ptcd2, Anxa7, Suclg2,
Med30, Ndufs6, Trp53inp1, Znhit3, Ercc4, Atr, Ube2b, Runx1, Eif3f, Lsm14b, Serac1, Gpx4, Ogg1, Rpa1, Csl, Egln2, Fxn, Alkbh2, Cpap, Abcb10, Impg2, Dis3, Wdr45, Dna2, Tk2,
Klf14, Pnp, Arsk, Sprtn, Gbf1, Lmna, Bloc1s5, Mrpl22, Dnajc15, Hmgb1, Apaf1, Pex13, Gpx1, Syce1, Mgst2, Kash5, Abraxas2, Sc5d, Park7, Cryba1, Rec8, Prss55, Fbxl4, Alkbh7, Lrrk2,
Clspn, Aurka, Otud3, Igf2r, Polg2, Trp63, Col1a1, Sucla2, Spata22, Usp24, mt-Tl1, Trp53, Mir378a, Mcm9, Noa1, Ak1, Mrps18c, Sec23a, Paxip1, Acsm3, Surf1, Rnaseh1, Cd47, Smcr8, Msh2,
Hus1, Echs1, Hnrnpr, Reep6, Bloc1s1, Lactb, Slc25a28, Stag3, Cacna1s, Bloc1s4, Aptx, Pura, Qprt, Clcc1, Cox7a2l, Pml, Morn2, Xrcc5, Lgmn, Smug1, Arsb, Tm9sf5, Camkmt, Polg, Ntmt1,
Ddi2, Mad2l1, Mrps34, Mecr, Immt, Exo1, Mcc, Tmem203, Slc41a1, Ide, Ccp110, Nbn, Bub1b, Shmt2, Cul4a, Abraxas1, Uimc1, Pnpla8, Thra, Hdac8, Zc3hc1, Bud23, Tdp1, Slc25a48, Ung,
Cert1, Ap3d1, Lig1, Pptc7, Zfp106, Wdhd1, Aplf, Hormad1, Ercc1, Scai, Hps4, Mrpl44, Npc1, mt-Nd6, Pitrm1, Slc16a13, M1ap, Cisd2, Chchd10, 1700028K03Rik, Hnrnpa3, Creld2, Acadl, Rhot1, Ppargc1a,
Clcn7, Foxn1, Prdx3, Ncoa4, Spast, Mff, Micu2, Sirt1, C1qbp, Ppargc1b, Aicda, Smdt1, Rack1, Npl, Tfam, Atmin, Mcm3, Tsnax, C1ql2, Nabp2, Cox14, Map9, C9orf72, Vdac3, Parp2,
Recql4, Rhbdd1, Atm, Mcm4, Ak6, Hat1, Rnh1, Tet1, Neu4, Ndufaf2, Ap3b1, Tert, Ctc1, Ids, Pnkp, Cdc14b, Trp53bp1, Cars2, Esrrg, Fancg, Coa8, Mto1, Parp1, Fanca, Erp44,
Bard1, Dnm1l, Pot1a, Pold3, Tmtc4, Atf6, Coq7, Abcg2, Uqcrfs1, Ido1, Sgo1, Pdss2, Sod1, Copg1, Ehhadh, Mrps5, Spg11, Adck2, Polk, Manf, Ccpg1, Coq9, Litaf, Neil3, Top1mt,
Kcnh6, Sptssb, E2f1, Rangrf, Ap5z1, Pgam5, Ctsd, Ndrg3, Lig4, Ptpre, Tmco1, Sel1l, Tbc1d10a, Eif4e, Ndufs4, Sidt2, Taco1, Dguok, Tex44, Htra2, Nhej1, Tspo, Chdh, Tpp1, Plod2,
Sirt6, Uqcc6, Hsf2bp, Slc29a3, Cluh, Zfp541, Kcna1, Poll, Eef1a2, Brme1, Figla, Recql, Krt18, Ecsit, Lyst, Smc1a, Taf7l, Ptcd1, Lrguk, Ube3b, Brip1, Pabpn1, Terb2, Them5, Lepr,
Mtfr1, Il33, Clcn6, Arsg, Chd2, Plekha5, Zfyve26, Gpt2, Abcb6, Mcu, Dkc1, Tmem127, Cep63, Fen1, Polq, Cyct, Fan1, Plekhm1, Bloc1s3, Vti1b, Hacd2, Arhgap1, Hgsnat, 1600014C10Rik, Usp44,
Stmp1, Mtg1, Mrps12, Vhl, Mrpl3, Sqstm1, Muc2, 4930590J08Rik, Ercc6l, Tex15, Ythdf1, Tyr, Tpcn2, Rnf8, Bcs1l, Cdkn1a, Tmem258, Slc25a23, Stim1, Slx4, Prdm9, Tdrkh, Meiob, Mpz, H2ax,
Spdya, Coa3, Npm1, M6pr, Sco2, Msh3, Etfbkmt, Plin3, Lancl1, Dclre1c, H3f4, Donson, Afg3l2, Opa1, Tdrd3, Tmem70, Ncoa7, Brca2, Cmpk2, Tmem225, Nek7, Nthl1, Ercc8, Mtln, Trap1,
Rad21l, Pon3, Gamt, Myc, Cops5, Cdk12, Vcpip1, Ankrd31, Ten1, Snca, Snap29, Atad5, Met, Gadd45a, Trim29, Atp13a2, Mpc2, Lhx8, Asz1

Exact source: MP:0014241
